regulation of synaptic vesicle transport
Rattus norvegicus, Gene Ontology annotations

Any process that modulates the frequency, rate or extent of synaptic vesicle transport.

Identifier: GO:1902803
Parent terms: is a regulation of cellular process; is a regulation of transport
Regulates: regulates synaptic vesicle transport
Child terms with annotated genes: negative regulation of synaptic vesicle transport (1); positive regulation of synaptic vesicle transport (2); regulation of anterograde synaptic vesicle transport (3)
Aspect: biological process
Evidence codes: IEA electronic annotation; IMP mutant phenotype; ISO sequence orthology

Genes annotated directly (2):
- Lrrk2 (leucine-rich repeat kinase 2): involved in, IEA; ISO
- Picalm (phosphatidylinositol binding clathrin assembly protein): involved in, IMP PMID:18842885

Further genes annotated to more specific terms (3):
- Map2 (microtubule-associated protein 2)
- Cnih2 (cornichon family AMPA receptor auxiliary protein 2)
- Borcs5 (BLOC-1 related complex subunit 5)
